protein-containing complex binding
Candida dubliniensis CD36, Gene Ontology annotations

Binding to a macromolecular complex.

Identifier: GO:0044877
Synonyms: protein complex binding
Parent terms: is a binding
Child terms with annotated genes: anaphase-promoting complex binding (3); nucleosome binding (3); G-protein beta/gamma-subunit complex binding (2); ribonucleoprotein complex binding (4); actin filament binding (12); proteasome binding (2); Arp2/3 complex binding (2); Swi5-Sfr1 complex binding (2); nascent polypeptide-associated complex binding (1)
Aspect: molecular function
Evidence codes: IEA electronic annotation

Genes annotated directly (2):
- TOR1 (phosphatidylinositol kinase-related protein kinase): enables, IEA
- CKS1 (cyclin-dependent protein kinase regulatory subunit): enables, IEA

Further genes annotated to more specific terms (30):
- ABP2 (Abp2p)
- APC1 (anaphase promoting complex subunit 1)
- ARC15 (Arc15p)
- ARC18 (Arc18p)
- ARC19 (Arc19p)
- ARC35 (Arc35p)
- ARC40 (Arc40p)
- ARP2 (actin-related protein 2)
- ARP3 (actin-related protein 3)
- BNI1 (formin)
- CAG1 (guanine nucleotide-binding protein subunit alpha)
- CD36_01370 (uncharacterized protein)
- CD36_03160 (chromatin-remodeling ATPase)
- CD36_06840 (chromatin-remodeling ATPase)
- CD36_28670 (uncharacterized protein)
- CD36_32660 (translation initiation factor 6)
- CD36_60570 (uncharacterized protein)
- CD36_82950 (metalloendopeptidase)
- CD36_84840 (uncharacterized protein)
- CD36_85980 (uncharacterized protein)
- CD36_86900 (signal recognition particle subunit)
- CDH1 (Cdh1p)
- DLH1 (recombinase)
- GPA2 (guanine nucleotide-binding protein subunit alpha)
- ISW2 (DNA translocase)
- MAD2 (spindle checkpoint protein)
- MRS7 (Mrs7p)
- MYO5 (myosin 5)
- RAD51 (recombinase)
- TPM2 (tropomyosin)
